Organism: Mus musculus
Source: MSigDB 2026.2.Mm, GO molecular function

Members (6):
Rps6ka1 Rps6ka2 Rps6ka3 Rps6ka6 Rps6kb1 Rps6kb2

Gene list: GOMF_RIBOSOMAL_PROTEIN_S6_KINASE_ACTIVITY
ribosomal protein S6 kinase activity
Exact source: GO:0004711
